acetylpyruvate hydrolase activity
Sus scrofa, Gene Ontology annotations

Catalysis of the reaction: acetylpyruvate + H2O = acetate + H+ + pyruvate.

Identifier: GO:0018773
Parent terms: is a hydrolase activity, acting on carbon-carbon bonds, in ketonic substances
Aspect: molecular function
Evidence codes: IBA biological aspect of ancestor; IEA electronic annotation

Genes annotated directly (1):
- FAHD1 (FAH domain containing oxaloacetate decarboxylase 1): enables, IBA; IEA
